regulation of receptor internalization
Canis lupus familiaris, Gene Ontology annotations

Any process that modulates the frequency, rate or extent of receptor internalization.

Identifier: GO:0002090
Parent terms: is a regulation of receptor-mediated endocytosis
Regulates: regulates receptor internalization
Child terms with annotated genes: negative regulation of receptor internalization (6); positive regulation of receptor internalization (15); regulation of postsynaptic neurotransmitter receptor internalization (12); regulation of G protein-coupled receptor internalization (1)
Aspect: biological process
Evidence codes: IEA electronic annotation

Genes annotated directly (3):
- FLOT1 (flotillin 1): involved in, IEA
- DKK1 (dickkopf WNT signaling pathway inhibitor 1): involved in, IEA
- ARAP1 (ArfGAP with RhoGAP domain, ankyrin repeat and PH domain 1): involved in, IEA

Further genes annotated to more specific terms (32):
ANGPT1, ANKRD13A, ANKRD13B, ANKRD13D, ARC, ARRB2, ATAD1, CD63, DRD4, EGF, GREM1, HIP1, IQSEC2, IQSEC3, LRPAP1, MAGI2, NCDN, NECAB2, NTF3, OPHN1, PICK1, PLCG2, RABEP1, RNF216, SFRP4,
SYK, TAMALIN, TBC1D5, VAC14, VEGFA, WDR54, WNT3A
